Organism: Danio rerio
Source: FishEnrichr library GO Molecular Function 2018
Set type: genes annotated to a Gene Ontology molecular function

Genes (19):
- cftr (CF transmembrane conductance regulator)
- si:ch211-117c9
- si:ch211-48m9
- slc26a1 (solute carrier family 26 member 1)
- slc26a10 (solute carrier family 26 member 10)
- slc26a2 (solute carrier family 26 member 2)
- slc26a3.1 (solute carrier family 26 member 3)
- slc26a4 (solute carrier family 26 member 4)
- slc26a5 (solute carrier family 26 member 5)
- slc26a6.1 (solute carrier family 26 member 6, tandem duplicate 1)
- slc26a6l1 (solute carrier family 26 member 6, like 1)
- slc4a10a (solute carrier family 4 member 10a)
- slc4a10b (solute carrier family 4 member 10b)
- slc4a1b (solute carrier family 4 member 1b (Diego blood group))
- slc4a4a (solute carrier family 4 member 4a)
- slc4a4b (solute carrier family 4 member 4b)
- slc4a5b (solute carrier family 4 member 5b)
- slc4a7 (solute carrier family 4 member 7)
- slc4a8 (solute carrier family 4 member 8)

Gene list: bicarbonate transmembrane transporter activity (GO:0015106)
